# O-methyltransferase activity

Organism: Canis lupus familiaris
Source: Gene Ontology annotations
Aspect: molecular function
Evidence codes: IBA biological aspect of ancestor; IEA electronic annotation

Catalysis of the transfer of a methyl group to the oxygen atom of an acceptor molecule.

Genes annotated directly (3):
- MEPCE (methylphosphate capping enzyme): enables, IBA; IEA
- BCDIN3D (BCDIN3 domain containing RNA methyltransferase): enables, IBA; IEA
- HENMT1 (HEN methyltransferase 1): enables, IEA; IBA

Genes annotated directly: enables, IEA (8):
CMTR1, CMTR2, TOMT, COQ3, COMT, ASMTL, COMTD1, ASMT

Further genes annotated to more specific terms (11):
FTSJ3, MRM2, LCMT1, PCMTD1, MRM3, MRM1, FBLL1, DCPH1, PCMT1, GPR153, PCMTD2

Identifier: GO:0008171
Parent terms: is a methyltransferase activity
Child terms with annotated genes: methyltransferase cap1 activity (2); carboxyl-O-methyltransferase activity (6); catechol O-methyltransferase activity (2); acetylserotonin O-methyltransferase activity (1); 3-demethylubiquinol 3-O-methyltransferase activity (1); RNA 2'-O-methyltransferase activity (7); 3-demethylubiquinone 3-O-methyltransferase activity (1); methyltransferase cap2 activity (1); RNA 5'-gamma-phosphate methyltransferase activity (1)
